GO term: uracil import across plasma membrane
Species: Aspergillus nidulans FGSC A4
Database: Gene Ontology annotations
Description: The directed movement of uracil from outside of a cell, across the plasma membrane and into the cytosol.
Identifier: GO:0098721
Synonyms: uracil import into cell
Parent terms: is a import across plasma membrane; is a uracil transmembrane transport
Aspect: biological process
Evidence codes: IBA biological aspect of ancestor

Genes annotated directly (2):
- ANIA_00660 (protein furA): involved in, IBA
- ANIA_04152 (nucleobase-cation-symport-1-like protein furB): involved in, IBA
